Compounds and their targets, Probes & Drugs
Organism: Homo sapiens
Each line gives the genes, then the name.

CYP19A1 (biochemical pActivity 5.2) -> PD181211
CYP19A1 (biochemical pActivity 5.24); CYP11B1 (cellular pActivity 5.25); CYP11B2 (biochemical pActivity 8.59; cellular pActivity 8.4) -> PD180957
CYP19A1 (biochemical pActivity 5.25) -> NSC-75308
CYP19A1 (biochemical pActivity 5.26); CYP11B2 (biochemical pActivity 7.75); CYP11B1 (biochemical pActivity 5.82) -> PD182016
CYP19A1 (biochemical pActivity 5.33) -> PD181123
CYP19A1 (biochemical pActivity 5.34) -> PD181213
CYP19A1 (biochemical pActivity 5.36); CYP11B2 (biochemical pActivity 7.77) -> PD182472
CYP19A1 (biochemical pActivity 5.37) -> PD180665
CYP19A1 (biochemical pActivity 5.37); CYP11B1 (biochemical pActivity 5.83); CYP11B2 (biochemical pActivity 7.58) -> PD181201
CYP19A1 (biochemical pActivity 5.37); CYP11B1 (biochemical pActivity 5.84); CYP11B2 (biochemical pActivity 7.47) -> PD181207
CYP19A1 (biochemical pActivity 5.39) -> PD182096
CYP19A1 (biochemical pActivity 5.39) -> FENARIMOL
CYP19A1 (biochemical pActivity 5.39); CYP11B1 (biochemical pActivity 6.39; cellular pActivity 6.07); CYP11B2 (biochemical pActivity 8.15; cellular pActivity 8.15) -> PD180851
CYP19A1 (biochemical pActivity 5.39); CYP11B2 (biochemical pActivity 8.52) -> PD181177
CYP19A1 (biochemical pActivity 5.4) -> PD017249
CYP19A1 (biochemical pActivity 5.4) -> PD179042
CYP19A1 (biochemical pActivity 5.4); CYP11B2 (biochemical pActivity 7.23) -> PD182020
CYP19A1 (biochemical pActivity 5.41) -> PD181212
CYP19A1 (biochemical pActivity 5.41); NQO2 (biochemical pActivity 4.27) -> CASIMIROIN
CYP19A1 (biochemical pActivity 5.42); MAOA (biochemical pActivity 4.89); MAOB (biochemical pActivity 4.89) -> PD039777
CYP19A1 (biochemical pActivity 5.43) -> PD179943
CYP19A1 (biochemical pActivity 5.43) -> PD183064
CYP19A1 (biochemical pActivity 5.43); CYP11B1 (cellular pActivity 6.0); CYP11B2 (cellular pActivity 6.0) -> PD218133
CYP19A1 (biochemical pActivity 5.43); CYP11B2 (biochemical pActivity 7.26) -> PD182021
CYP19A1 (biochemical pActivity 5.44); CYP11B2 (biochemical pActivity 8.05) -> PD180795
CYP19A1 (biochemical pActivity 5.45) -> PD180122
CYP19A1 (biochemical pActivity 5.45); CYP11B1 (biochemical pActivity 6.36; cellular pActivity 6.12); CYP11B2 (biochemical pActivity 7.89; cellular pActivity 7.89) -> PD180936
CYP19A1 (biochemical pActivity 5.45); CYP11B2 (biochemical pActivity 7.04); CYP11B1 (biochemical pActivity 7.06) -> PD181424
CYP19A1 (biochemical pActivity 5.45); TBXAS1 (biochemical pActivity 5.28) -> PD178813
CYP19A1 (biochemical pActivity 5.46) -> PD179846
CYP19A1 (biochemical pActivity 5.47) -> (2S)-euchrenone a7
CYP19A1 (biochemical pActivity 5.47) -> PD183119
CYP19A1 (biochemical pActivity 5.48) -> PD180677
CYP19A1 (biochemical pActivity 5.49) -> PD181078
CYP19A1 (biochemical pActivity 5.5); CYP17A1 (biochemical pActivity 4.46); HSD11B1 (cellular pActivity 6.17) -> PD216776
CYP19A1 (biochemical pActivity 5.51) -> PD181458
CYP19A1 (biochemical pActivity 5.51) -> PD182944
CYP19A1 (biochemical pActivity 5.51) -> NSC-356483
CYP19A1 (biochemical pActivity 5.52) -> PD164018
CYP19A1 (biochemical pActivity 5.54) -> PD181118
